Slender Finger
Homo sapiens, Harmonizome dataset DisGeNET Gene-Phenotype Associations

Digits are disproportionately narrow (reduced girth) for the hand/foot size or build of the individual. (Human Phenotype Ontology, HP_0001238)

Link: https://www.disgenet.org/browser/0/1/0/C1857482
Set type: phenotype
Association: gene-phenotype associations curated from genetic association studies
Measurement: genetic association by data aggregation from genome-wide association and other genetic association studies

Genes (20):
ATRX, BPTF, COL12A1, COL3A1, COL6A1, COL6A2, COL6A3, DDX3X, EFTUD2, FBN1, HYOU1, KANSL1, LFNG, MAPK8IP3, PACS1, RNASEH2B, SLC9A6, TRPS1, USP9X, WDR73
